GO term: mitochondrial small ribosomal subunit
Species: Xenopus tropicalis
Database: Gene Ontology annotations
Description: The smaller of the two subunits of a mitochondrial ribosome.
Identifier: GO:0005763
Synonyms: mitochondrial ribosomal small subunit complex; mitochondrial ribosomal SSU complex
Parent terms: is a organellar small ribosomal subunit; is a mitochondrial protein-containing complex; part of mitochondrial ribosome
Aspect: cellular component
Evidence codes: IBA biological aspect of ancestor; IEA electronic annotation

Genes annotated directly: part of, IEA (6):
- mrps10 (mitochondrial ribosomal protein S10)
- mrps31 (mitochondrial ribosomal protein S31)
- mrps12 (mitochondrial ribosomal protein S12)
- mrps27 (mitochondrial ribosomal protein S27)
- mrps5 (mitochondrial ribosomal protein S5)
- mrps2l (28S ribosomal protein S2, mitochondrial-like)

Genes annotated directly: part of, IEA; IBA (7):
mrps18c, mrps6, mrps26, mrps18b, mrps7, mrps17, mrps11

Genes annotated directly: part of, IBA (12):
- mrps9 (mitochondrial ribosomal protein S9)
- mrps14 (mitochondrial ribosomal protein S14)
- mrps2 (mitochondrial ribosomal protein S2)
- mrps35 (mitochondrial ribosomal protein S35)
- mrps15 (mitochondrial ribosomal protein S15)
- mrps16 (mitochondrial ribosomal protein S16)
- mrps28 (mitochondrial ribosomal protein S28)
- mrps18a (mitochondrial ribosomal protein S18A)
- dap3 (death associated protein 3)
- mettl17 (methyltransferase like 17)
- mrps22 (mitochondrial ribosomal protein S22)
- cdr2l (cerebellar degeneration-related protein 2-like)
